Organism: Homo sapiens
Source: miEAA, miRTarBase mature

microRNAs (3):
- hsa-miR-155-5p
- hsa-miR-19a-3p
- hsa-miR-19b-3p

microRNA set: RGL1
